Organism: Mus musculus
Source: singleCellBase
Tissue: Blood

Markers, PMID 32406817 (1):
- Mki67 (antigen identified by monoclonal antibody Ki 67)

Cell type: Cycling cells, Blood
Papers: Single-cell transcriptome reveals the novel role of T-bet in suppressing the immature NK gene signature
